GABA shunt
Caenorhabditis elegans, Gene Ontology annotations

The chemical reactions and pathways resulting in the formation of succinate from L-glutamate via gamma-aminobutyrate (GABA), bypassing two steps of the TCA cycle. It operates through the sequential conversion of glutamate to GABA by glutamate decarboxylase, transamination of GABA to succinic semialdehyde by GABA transaminase, and oxidation of succinic semialdehyde to succinate by succinate semialdehyde dehydrogenase.

Identifier: GO:0006540
Synonyms: 4-aminobutyrate shunt; gamma aminobutyrate shunt; gamma-aminobutyrate shunt; glutamate decarboxylation to succinate
Parent terms: is a succinate metabolic process; is a glutamate metabolic process; is a proteinogenic amino acid metabolic process
Aspect: biological process
Evidence codes: IEA electronic annotation

Genes annotated directly (1):
- gta-1 (putative 4-aminobutyrate aminotransferase, mitochondrial): involved in, IEA
